Organism: Rattus norvegicus
Source: Rat Genome Database disease ontology annotations
Evidence codes: IEP expression pattern; ISO sequence orthology

Genes annotated directly (23):
- Cacna1h (calcium voltage-gated channel subunit alpha1 H): ISO from ClinVar PMID:25741868
- Gnaq (G protein subunit alpha q): ISO from ClinVar PMID:23656586
- Gli2 (GLI family zinc finger 2): ISO from ClinVar PMID:25741868
- Ggcx (gamma-glutamyl carboxylase): ISO from ClinVar
- Celsr1 (cadherin, EGF LAG seven-pass G-type receptor 1): ISO from ClinVar PMID:25741868
- Mir10a (microRNA 10a): ISO PMID:23051042
- Tek (TEK receptor tyrosine kinase): susceptibility, ISO PMID:8980225
- Map2 (microtubule-associated protein 2): IEP PMID:20873448
- Adgrv1 (adhesion G protein-coupled receptor V1): ISO from ClinVar PMID:25741868
- Mir214 (microRNA 214): ISO PMID:23051042
- Mmp9 (matrix metallopeptidase 9): ISO PMID:16720380
- Pik3ca (phosphatidylinositol-4,5-bisphosphate 3-kinase, catalytic subunit alpha): ISO from ClinVar PMID:22209294
- Nfix (nuclear factor I X): ISO from ClinVar PMID:25741868
- Rasa1 (RAS p21 protein activator 1): ISO from CTD PMID:14639529; ISO PMID:15917201; ISO from ClinVar PMID:39434542
- Mir486 (microRNA 486): ISO PMID:23051042
- Mir34a (microRNA 34a): ISO PMID:23051042
- Map2k1 (mitogen activated protein kinase kinase 1): ISO from ClinVar PMID:18632602
- Eng (endoglin): ISO from ClinVar PMID:12673790; ISO PMID:24520391 | susceptibility, ISO PMID:8728706
- Glmn (glomulin, FKBP associated protein): ISO PMID:11845407
- Ephb4 (EPH receptor B4): ISO from ClinVar PMID:25741868
- Mir193a (microRNA 193a): ISO PMID:23051042
- Acvrl1 (activin A receptor like type 1): ISO PMID:11062473
- Mir210 (microRNA 210): ISO PMID:23051042

Further genes annotated to more specific terms (35):
Ace, Ackr1, Angpt2, Arrb1, Arrb2, Braf, Ccnh, Cdh2, Col1a1, Des, Egfr, Fgf2, Flt1, Gja4, Gna14, Il17rd, Il6, Kat6a, Kdr, Kras, Krit1, Lemd3, Map4k4, Mmp2, Nlrp3,
Nos3, Notch4, Pitpnm3, Prex2, Rbp4, Sars1, Stambp, Timp4, Vegfa, Zfyve16

Disease: arteriovenous malformation
A hemangioma that is characterized by a configuration of blood vessels that shunts arterial blood directly into veins by bypassing the capillary system.
Identifier: DOID:11294
Synonyms: arteriovenous hemangioma; arteriovenous malformations; cirsoid aneurysm; racemose aneurysm; racemose angioma; racemose hemangioma
Parent terms: is a hemangioma; is a Vascular Malformations
Child terms with annotated genes: multiple cutaneous and mucosal venous malformations (2); arteriovenous malformations of the brain (22); Microcephaly-Capillary Malformation Syndrome (1); Capillary Malformation-Arteriovenous Malformation (5); Arteriovenous Fistula (15); CLAPO Syndrome (1)
